Gene list: BL1045 (ABL2)
Species: Homo sapiens
Database: Harmonizome dataset NURSA Protein Complexes
Set type: protein complex
Association: protein-protein complex associations by identification of protein in complex recovered using IP-MS
Measurement: protein complex by immuno-precipitation followed by mass spectrometry

Genes (146):
DARS1, CUL5, EEF1D, CLTC, TRIM21, CYP2W1, CCT8, MARS1, SCNN1D, EIF2S1, CCT2, UBC, RPL11, CEP170, IRAG2, QARS, TUBB4B, RPS3A, RPL8, RPL13, VIM, HSCB, DAZAP1, HSPA9, PCBP2,
HSPA5, RPLP0, NPM1, TIGD6, CDC37, CLCF1, IARS1, PRPF19, PRDX2, UGDH, PYCR1, EEF1A1, MAD1L1, CTIF, CDHR5, PTPRB, NMNAT1, FLNB, LRRFIP1, YWHAG, TUBA4A, IQGAP1, DDB1, NUMA1, AIMP1,
RPL10A, MED8, ATE1, CCT5, SLX4, ACACA, EEF1G, HMBOX1, HSP90AB1, PCMTD1, EXOSC4, TPM3, EXOSC2, SMN2, RBBP5, PRKAR2A, NUCLEOLIN, DSP, CLTA, TRIP10, ACTB, DCD, YWHAE, DDX5, SERPINB5,
HNRNPU, YBX1, EEF1B2, RFC2, ZBTB8A, EIF2S3, OBSCN, EIF2AK4, RPS6, NFYA, RAB10, CCNK, MED6, TRA2A, CYP2E1, HSPA8, KARS1, RIN1, MED30, H2AZ2, LARS1, QSER1, ITGB3, TUBB, GTF2I,
EPRS1, G3BP1, ABRAXAS1, MKI67, PRDX1, SHROOM3, ABL2, HSPB1, RPLP2, TUBB3, PCBP1, C4A, RPL7, E4F1, TOP2A, SYNCRIP, RPL9, MYH9, MED17, TRIP13, RAB37, ZNF662, RAB5C, FLNA, RPS4X,
EXOSC10, UBQLN1, RUVBL1, LDHA, RARS1, CBR1, TUBA1C, CDK5, CAND1, MYL6, HSPA1A, SSBP4, H3C13, TBC1D10C, RPS3, HSP90AA1, RUVBL2, SAR1B, CDC5L, PCMT1, FHL3
